Organism: Homo sapiens
Source: ChEA3 tissue library, all tissues
Content: genes co-expressed with the factor in samples of this tissue

Co-expressed genes (300):
KRT18P59 RP11-597A11.4 CD82 CDKAL1 ATP5F1D ABHD1 MRPS21 COPS7A RP11-697E2.12 RP11-616L12.4 KRI1 RP11-1099M24.7 ISCA2P1 RP11-153I24.5 TMIGD2 MSANTD1 AC005251.3 MSH6 KIF6 FAM110D RP11-254B13.4 RPL37AP1 FBXL18 TUBG1P PAK4
ZBTB8B C2orf68 RP11-1217F2.9 RP11-270M14.1 RP11-307A17.2 LRRTM4 TMEM213 PIP5KL1 TCF23 ZNF382 LRRC37A9P MYCBPAP USHBP1 NIPAL3 UBL5 C2orf81 DAPK2 AC019181.3 SERF1A RP11-2I17.1 NCMAP ARHGAP19-SLIT1 NPFFR1 SH2D3A CATSPERB
BBIP1 CPT1C TMEM266 FTLP3 AKAP5 C16orf95 TMSB15B C2orf92 RP11-208P4.1 TERB1 RP11-288G3.3 TCTN2 ZNF208 CSAD EFCAB12 ZNF529 ZNF726 FKRP YWHAQP5 SRP54-AS1 RP13-198D9.4 NBR2 ZNF774 AP003068.18 CYP27C1
ZNF793 SMIM26 AC110926.4 ZBTB8A MORN3 ZNF785 CFAP221 ZNF716 ZNF570 ZNF713 AC016712.1 TSLIG3C CMB9-22P13.1 PIGP CYP3A43 CATSPERG RP11-286N22.8 SP4 RPL32P3 HMGB1P39 AP006285.1 AP006285.2 CTC-543D15.1 MCF2L2 ZNF714
CMTM3 GABRG3 CMC2 ZNF669 RPL17P50 ZNF738 TRIM73 C12orf60 CNR2 HOGA1 FAXC CFAP92 AL354828.2 KIAA2012 SRP14 C18orf32 RPS20P22 MTND1P32 FAAP20 ZNF674 ZNF419 GTF2IP7 SLC9A7P1 ZNHIT3 OPRD1
FMC1 RP11-15G8.1 PPP5D1P ZNF556 HCAR1 RPL24P8 NIT2 GSTA4 ZNF891 RP11-624J6.2 TMEM243 LINC02210 RP4-612B15.2 FAR2P3 E2F3P2 GTF2IP11 ZNF594 ZNF667 MPLKIP RP11-486A14.1 AC012454.4 ZNF347 FOXB1 MYT1L GLIPR1L2
CTD-2521M24.4 ZNF788P ZNG1E CA5A ANKRD45 HDIP1 CEP15 PDE6A OLA1P3 DRC8 FAM221A STRC ZNF566 ZC3H12D P2RX5-TAX1BP3 SPACA9 TMEM80 RGPD5 CTC-281F24.3 ACOXL OR7D2 IFT22 IZUMO2 GYG2P1 ZIK1P1
GRIK2 STAG3L2 ZNF675 AP4S1 RP9P C10orf143 MITD1 SFXN2 PDCD6IPP2 FAM227A RP1-34L19.1 FUT1 KB-1980E6.2 RP11-1348G14.1 PCDHA9 C1orf167 CRYBB2P1 IDO2 PDE4C RP11-400K9.2 CCDC90B GSTT4 RSPH10B2 SLC14A2 SLC51A
CABP4 RP11-347C12.3 SAG OLA1P2 NKIRAS2 GPLD1 ADGRD2 KRABD2 EYS ZNF568 WNK3 TOGARAM2 CCDC30 CNPY1 MRLN SDHAF4 NBEAL1 SPIRE2 SLC26A8 PDZD7 BEX2 KLC3 DOCK8-AS1 SANBR FRG1HP
CTC-559E9.6 ZBTB25 RP11-428G5.7 XKR5 RP11-382D8.5 STMP1 MPV17L STPG1 PRR23C C4orf36 WNT9B FGF13 RP13-130D24.1 ZNF273 PSPN ACYP1 CCDC122 C17orf75 ETFBKMT C5AR2 FAM153CP RP11-215A21.2 BNIP3P28 AC156455.2 PKD2L2
ZNF90 FBXL20 ZNF527 ROMO1 AC005176.2 MAP3K13 SPATA6L PCDHA4 SUMO2P6 RP4-633I8.3 CDC20B CTD-2547L16.3 MRPS33 RP11-586D19.1 NUGGC RP11-599B13.6 TMPRSS11BNL AC003002.4 ZNF385C ZNF791 SLFN12L CRYZL1 ZNF101 RP11-507M3.1 ZNF430
PRXL2C CFAP97D1 ST6GAL2 CLNK RNFT2 CFAP96 RP11-169L17.3 RP11-386I23.1 ZNF665 ZNF587 UGGT2 ZNF70 MRPS18C RPAIN LRRC74B HNRNPA1P14 RP5-859M6.1 CASP6 FER1L5 AP1S3 RP11-74M13.4 F2RL3 SPMIP8 HACE1 NREP

Transcription factor: ZNF599 (zinc finger protein 599)
